# polycistronic mRNA processing

Organism: Arabidopsis thaliana
Source: Gene Ontology annotations
Aspect: biological process
Evidence codes: IMP mutant phenotype

The conversion of a primary mRNA transcript containing more than one complete protein-coding region into individual mature mRNA molecules.

Genes annotated directly (2):
- AT5G08720 (polyketide cyclase/dehydrase/lipid transporter): acts upstream of or within, IMP PMID:26307378
- CRR2 (Tetratricopeptide repeat (TPR)-like superfamily protein): acts upstream of or within, IMP PMID:14617084

Identifier: GO:0031426
Parent terms: is a mRNA processing
